ATP-dependent activity, acting on DNA (GO:0008094)
Mus musculus, miEAA, GO Annotations indirect mature

microRNAs (123):
- mmu-miR-290a-5p
- mmu-miR-674-5p
- mmu-miR-142a-3p
- mmu-miR-338-3p
- mmu-miR-328-3p
- mmu-miR-1198-5p
- mmu-miR-105
- mmu-miR-466d-3p
- mmu-miR-17-5p
- mmu-miR-465c-5p
- mmu-miR-466e-5p
- mmu-miR-295-3p
- mmu-miR-149-5p
- mmu-miR-495-3p
- mmu-miR-876-5p
- mmu-miR-124-3p
- mmu-miR-684
- mmu-miR-3082-5p
- mmu-miR-19b-3p
- mmu-miR-759
- mmu-miR-466n-3p
- mmu-miR-129-2-3p
- mmu-miR-466a-5p
- mmu-miR-362-3p
- mmu-miR-298-5p
- mmu-miR-337-3p
- mmu-miR-669p-5p
- mmu-miR-665-3p
- mmu-miR-686
- mmu-miR-181c-5p
- mmu-miR-344b-3p
- mmu-miR-762
- mmu-miR-3089-5p
- mmu-miR-466q
- mmu-miR-546
- mmu-miR-136-5p
- mmu-miR-219a-5p
- mmu-miR-466i-3p
- mmu-miR-99a-5p
- mmu-miR-709
- mmu-miR-1983
- mmu-miR-3065-5p
- mmu-miR-5101
- mmu-miR-346-5p
- mmu-miR-302d-3p
- mmu-miR-3087-3p
- mmu-miR-302a-3p
- mmu-miR-1195
- mmu-miR-1971
- mmu-miR-381-3p
- mmu-miR-465b-5p
- mmu-miR-804
- mmu-miR-181a-5p
- mmu-miR-465a-5p
- mmu-miR-466d-5p
- mmu-miR-10a-5p
- mmu-miR-339-5p
- mmu-miR-294-3p
- mmu-miR-3085-3p
- mmu-miR-669f-3p
- mmu-miR-181b-5p
- mmu-miR-329-3p
- mmu-miR-743b-5p
- mmu-miR-1199-5p
- mmu-let-7b-5p
- mmu-miR-3473d
- mmu-miR-297b-3p
- mmu-miR-3073a-5p
- mmu-miR-5121
- mmu-miR-291a-3p
- mmu-miR-743a-3p
- mmu-miR-5135
- mmu-miR-1981-5p
- mmu-miR-378a-3p
- mmu-miR-466a-3p
- mmu-miR-1946a
- mmu-miR-467g
- mmu-miR-669m-3p
- mmu-miR-3110-5p
- mmu-miR-743b-3p
- mmu-miR-412-3p
- mmu-miR-539-3p
- mmu-miR-466k
- mmu-miR-377-3p
- mmu-miR-10b-5p
- mmu-miR-466e-3p
- mmu-miR-1192
- mmu-miR-582-3p
- mmu-miR-324-3p
- mmu-miR-9-5p
- mmu-miR-669l-5p
- mmu-miR-5125
- mmu-miR-669a-5p
- mmu-miR-3064-5p
- mmu-miR-139-5p
- mmu-miR-212-5p
- mmu-miR-3967
- mmu-miR-691
- mmu-miR-425-5p
- mmu-miR-543-3p
- mmu-miR-129-1-3p
- mmu-miR-706
- mmu-miR-466i-5p
- mmu-miR-466f-3p
- mmu-miR-466l-5p
- mmu-miR-1896
- mmu-miR-544-5p
- mmu-miR-1955-5p
- mmu-miR-3102-3p
- mmu-miR-1187
- mmu-miR-466p-5p
- mmu-miR-5113
- mmu-miR-26a-5p
- mmu-miR-34b-5p
- mmu-miR-669f-5p
- mmu-miR-1264-3p
- mmu-miR-758-3p
- mmu-miR-3105-3p
- mmu-miR-292a-5p
- mmu-miR-302b-3p
- mmu-miR-3470a
- mmu-miR-181d-5p
- mmu-miR-511-3p
